Organism: Homo sapiens
Source: ChEA3 tissue library, adipose
Content: genes co-expressed with the factor in samples of this tissue

Co-expressed genes (300):
EEF1A2 SAGE1 MAGEA2 MRPL45P1 CYP2S1 RP11-402P6.12 HS6ST3 MAGEA10 PASD1 VENTXP5 LHX1 CT45A10 CT45A5 NKX2-4 HOMER2P1 PRAME MAGEA3 KRT86 MAGEA12 CSAG1 CD44 TPTE DLK1 CSAG4 MAGEA11
TUFMP1 FAM133A MAGEC2 IGHVII-44-2 ENPP7 CSAG2 TYRP1 FBXL21P MAGEA6 GAGE12F GAGE12G TP53TG3C MCIDAS SLC27A6 PIEZO2 AC133551.1 MAGEC1 MAGEA1 DGAT2L7P CTD-2134P3.2 CT83 FAM8A2P GAGE12C GAGE12D CH17-53B9.2
PPM1E PRDM13 TSPY5P EN2 PAGE1 NEUROG2 GAGE2A DSCR8 MAGEA5P NKX2-6 STRA6 FOXR2 IGHV7-40 KRT81 MEIOB NXF2 TAS2R38 CIMIP2C DSCR4 CT45A1 GAGE2E RP11-215A19.2 RP11-341D18.2 TOX2 MAGEA2B
GAGE13 CXorf49 CXorf49B CYP26A1 NF1P10 CFHR4 TMEM82 IGHVII-33-1 CACNG6 RP11-570J4.1 CT45A3 NFYAP1 HTR7 GAGE1 TRPA1 TNFSF11 CELSR1 NLRP4 SSX6P NEFH TEX13C IGHV3-41 FZD9 C4B_2 COLEC10
NPBWR1 ABCC4 IGHV3-47 MDK IGHV3-38 ETV4 ASNSP1 C1QL1 HPS3 PLEKHG4B IL6ST HYOU1 SLC25A24P2 IGHVIII-38-1 ACY3 GDF1 MGAT5B CH17-60O17.1 RP11-462H3.2 GTSF1 HS6ST2 L1CAM UGT3A2 HSPA9 BAGE5
SPANXD GAGE12J RAC1P9 RP11-313M3.1 ARL14EPL RP11-114H23.3 TDRD9 XAGE1A RP11-540B6.3 CT45A8 HOXD13 GABRA2 RP11-167P23.2 DRD2 AC103563.4 CCNJL LZTS1 NPTX1 COX6CP13 GAPDHP14 ITGA3 CSAG3 HSPA5 TFAP2A RP11-408E5.4
PKM CACNG7 OSMR BAGE2 HTR2C DNER SPANXB1 GBX1 SEL1L3 SEPTIN4 SPANXA1 SPANXA2 STMN3 ITGA2 LYPD6B RP1-273G13.2 CLPSL2 BAZ1B FAM169A PDZD4 CT45A9 CFAP77 OR52E6 ADGRE1 CH17-60O17.11
IGHVII-44-2D SPANXC HERC2P10 RP11-540B6.2 RXFP3 RPS6P8 SYNGR3 PRNP B3GNT3 PDIA4 NBPF6 RP11-402P6.13 ALX4 KRT8P30 AC005336.5 DLL3 CTBP2P1 GAGE10 CHGB GABRA3 KRT8P7 FTLP12 TGM2 GRAMD4P4 KCNH3
RNF212 IGSF3 NOX3 OOEP GALNT9 HLA-A VANGL2 HSP90AB1 IGHV3-36 F12 AC103563.3 MAP3K9 TM9SF2 TP53TG3F TMX4 RHOBTB3 NBPF4 DUX4L35 BPIFA2 FLNA TUBA3C RNF24 ENO1 MED15P1 C1QL4
RP11-811I15.1 AC103563.2 CNNM1 AGRN CBX2 HCN2 DNAJC3 CTC-422A18.2 HPCAL1 RPSAP46 RP11-34H11.3 OR51B4 HOXB9 DZIP1 GZMM DUSP9 CCNO F7 HOXC13 PODXL2 NSUN7 PLAAT4 CDH13 TES ICAM5
GANAB RP11-810K23.7 ADRA1D WNT6 IGHV1-45 AB019438.66 IGHV3-33-2 APOBEC3F DNAAF3 NPY TEX19 ZNF853 RP11-589M2.1 AL356585.1 AL356585.2 EPOP GTF2IP6 VAT1L LRRC8D AARS1 HLA-DRB9 ANKRD63 NOTUM AP003385.2 SELENOV
ENTPD8 APBA2 SSX9P QRFPR IGLON5 POTEA OR7E122P APOBEC3G POU4F1 AHRR AHCYP8 TARS1 CERS1 SSU72P1 ESX1 FBLL1 GPR156 UQCRHP4 MAJIN DLX4 COL26A1 CCT5 CT55 RMI2 INAVA

Transcription factor: NR1H4 (nuclear receptor subfamily 1 group H member 4)
